Structure: inner ear (part 3 of 3)
Species: Mus musculus
Database: Alliance of Genome Resources curated wild-type expression
Identifier: EMAPA:16194
Parent terms: part of ear
Child terms with annotated genes: otic placode (79); otic pit (145); otocyst (742); endolymphatic appendage (68); inner ear vestibular component (465); endolymphatic sac (23); otic capsule (326); cochlea (1761); inner ear labyrinth (1239); endolymphatic duct (26); otic cartilage (9); inner ear epithelium (436); inner ear mesenchyme (127); perilymphatic channel (3); bony labyrinth (78); membranous labyrinth (309); inner ear canal (194)
Aspect: anatomical structure
Further genes annotated only to more specific terms: 1132

Genes expressed here, continued:
- Pde8a: (TS22, RNA in situ) PMID:14681479
- Pde8b: (TS22, RNA in situ) PMID:14681479
- Pde9a: (TS22, RNA in situ) PMID:14681479
- Pdgfc: (TS19, immunohistochemistry) PMID:11744381
- Pdgfra: (TS22, RNA in situ) PMID:14681479
- Pdha1: (TS22, RNA in situ) PMID:14681479
- Pdhx: (TS22, RNA in situ) PMID:14681479
- Pdk1: (TS22, RNA in situ) PMID:14681479
- Pdk3: (TS22, RNA in situ) PMID:14681479
- Pdlim1 (PDZ and LIM domain 1 (elfin)): (TS19, RNA in situ) PMID:20059953
- Pds5a: (TS22, RNA in situ) PMID:14681479
- Pds5b: (TS22, RNA in situ) PMID:14681479
- Penk: (TS22, RNA in situ) PMID:14681479
- Per2: (TS22, RNA in situ) PMID:14681479
- Pex14: (TS22, RNA in situ) PMID:14681479
- Pex5: (TS23, RNA in situ) PMID:21267068
- Pfkl: (TS22, RNA in situ) PMID:14681479
- Pgam1: (TS22, RNA in situ) PMID:14681479
- Pgam2: (TS22, RNA in situ) PMID:14681479
- Pgk1: (TS22, RNA in situ) PMID:14681479
- Pgm2l1: (TS22, RNA in situ) PMID:14681479
- Pgrmc1: (TS22, RNA in situ) PMID:14681479
- Phc1: (TS22, RNA in situ) PMID:14681479
- Phf13 (PHD finger protein 13): (TS19, RNA in situ) PMID:20059953
- Phf5a: (TS19, RNA in situ) PMID:20059953
- Phgdh: (TS22, RNA in situ) PMID:14681479
- Phlda1: (TS23, RNA in situ) PMID:21267068
- Phtf1: (TS19, RNA in situ) PMID:20059953
- Pi4ka: (TS22, RNA in situ) PMID:14681479
- Pias1 (protein inhibitor of activated STAT 1): (TS19, RNA in situ) PMID:20059953
- Pias2: (TS19, RNA in situ) PMID:20059953
- Pigq: (TS22, RNA in situ) PMID:14681479
- Pigs: (TS22, RNA in situ) PMID:14681479
- Pigv: (TS22, RNA in situ) PMID:14681479
- Pik3r3: (TS22, RNA in situ) PMID:14681479
- Pip4k2b: (TS22, RNA in situ) PMID:14681479
- Pip5k1a: (TS22, RNA in situ) PMID:14681479
- Pip5k1c: (TS22, RNA in situ) PMID:14681479
- Pisd: (TS22, RNA in situ) PMID:14681479
- Pkia: (TS22, RNA in situ) PMID:14681479
- Pklr: (TS22, RNA in situ) PMID:14681479
- Pkm: (TS22, RNA in situ) PMID:14681479
- Pknox2: (TS19, RNA in situ) PMID:20059953
- Pla2g12a: (TS22, RNA in situ) PMID:14681479
- Pla2g15: (TS22, RNA in situ) PMID:14681479
- Pla2g2f: (TS22, RNA in situ) PMID:14681479
- Pla2g4a: (TS22, RNA in situ) PMID:14681479
- Pla2g4e: (TS22, RNA in situ) PMID:14681479
- Pla2g5: (TS22, RNA in situ) PMID:14681479
- Pla2g7: (TS22, RNA in situ) PMID:14681479
- Plagl2: (TS19, RNA in situ) PMID:20059953
- Plcb3: (TS22, RNA in situ) PMID:14681479
- Plcb4: (TS22, RNA in situ) PMID:14681479
- Plcd3: (TS22, RNA in situ) PMID:14681479
- Plch2: (TS22, RNA in situ) PMID:14681479
- Plcl2: (TS22, RNA in situ) PMID:14681479
- Pld1: (TS22, RNA in situ) PMID:14681479
- Pld3: (TS22, RNA in situ) PMID:14681479
- Pln: (TS22, RNA in situ) PMID:14681479
- Plod1: (TS22, RNA in situ) PMID:14681479
- Plod2: (TS22, RNA in situ) PMID:14681479
- Plod3: (TS22, RNA in situ) PMID:14681479
- Plp1: (TS22, RNA in situ) PMID:14681479
- Plpp1: (TS22, RNA in situ) PMID:14681479
- Plpp3: (TS22, RNA in situ) PMID:14681479
- Plrg1 (pleiotropic regulator 1): (TS19, RNA in situ) PMID:20059953
- Plscr2: (TS23, RNA in situ) PMID:21267068
- Plxdc2: (TS19, knock-in reporter) PMID:17280871
- Plxna3: (TS22, RNA in situ) PMID:14681479
- Plxnb1: (TS22, RNA in situ) PMID:14681479
- Plxnb2 (plexin B2): (TS22, RNA in situ) PMID:14681479
- Plxnc1: (TS22, RNA in situ) PMID:14681479
- Pmel: (TS22, RNA in situ) PMID:14681479
- Pnck (pregnancy upregulated non-ubiquitously expressed CaM kinase): (TS22, RNA in situ) PMID:14681479
- Pnoc: (TS28, RT-PCR) PMID:36476755; (TS19, RT-PCR) PMID:36476755; 2 more
- Pnp: (TS22, RNA in situ) PMID:14681479
- Pnpo (pyridoxine 5'-phosphate oxidase): (TS22, RNA in situ) PMID:14681479
- Pnrc1: (TS22, RNA in situ) PMID:14681479
- Podn: (TS23, RNA in situ) PMID:21267068
- Podxl: (TS22, RNA in situ) PMID:14681479
- Pofut2: (TS22, RNA in situ) PMID:14681479
- Pola2: (TS22, RNA in situ) PMID:14681479
- Pold1: (TS22, RNA in situ) PMID:14681479
- Pold3: (TS22, RNA in situ) PMID:14681479
- Polr1e: (TS22, RNA in situ) PMID:14681479
- Polr2a: (TS22, RNA in situ) PMID:14681479
- Polr2e (polymerase (RNA) II (DNA directed) polypeptide E): (TS19, RNA in situ) PMID:20059953
- Polr3d: (TS19, RNA in situ) PMID:20059953
- Pon1: (TS22, RNA in situ) PMID:14681479
- Por: (TS22, RNA in situ) PMID:14681479
- Postn: (TS21, RT-PCR) PMID:15031101
- Pou3f1: (TS19, RNA in situ) PMID:20059953; (TS22, RNA in situ) PMID:14681479
- Pou3f3: (TS22, RNA in situ) PMID:14681479; (TS23, RNA in situ) PMID:21267068
- Pou3f4: (TS22, RNA in situ) PMID:14681479; (TS24, immunohistochemistry) PMID:9667433
- Pou4f1 (POU domain, class 4, transcription factor 1): (TS23, immunohistochemistry) PMID:9735355; (TS28, immunohistochemistry) PMID:9735355
- Pou4f2: (TS23, immunohistochemistry) PMID:9735355; (TS28, immunohistochemistry) PMID:9735355
- Pou4f3: (TS21, immunohistochemistry) PMID:9735355; (TS28, immunohistochemistry) PMID:9735355; 4 more
- Ppa1: (TS22, RNA in situ) PMID:14681479
- Ppargc1a: (TS19, RNA in situ) PMID:20059953
- Ppcdc: (TS22, RNA in situ) PMID:14681479
- Ppef1: (TS21, RNA in situ) PMID:9215685
- Pphln1: (TS19, immunohistochemistry) PMID:19621438
- Ppox: (TS22, RNA in situ) PMID:14681479
- Ppp1r14a: (TS23, RNA in situ) PMID:21267068
- Ppp2r2b: (TS23, RNA in situ) PMID:21267068
- Ppt1: (TS22, RNA in situ) PMID:14681479
- Prc1: (TS22, RNA in situ) PMID:14681479
- Prdm16: (TS19, RNA in situ) PMID:20059953
- Prdx1 (peroxiredoxin 1): (TS22, RNA in situ) PMID:14681479
- Prdx2: (TS22, RNA in situ) PMID:14681479
- Prim1: (TS22, RNA in situ) PMID:14681479
- Prim2: (TS22, RNA in situ) PMID:14681479
- Prkab1: (TS24, RT-PCR) PMID:23055939
- Prkaca: (TS22, RNA in situ) PMID:14681479
- Prkag2: (TS22, RNA in situ) PMID:14681479
- Prkar1b: (TS22, RNA in situ) PMID:14681479
- Prkca: (TS22, RNA in situ) PMID:14681479
- Prkcz: (TS22, RNA in situ) PMID:14681479
- Prkd1: (TS26, RNA in situ) PMID:16377259
- Prmt2: (TS22, RNA in situ) PMID:14681479
- Prodh2: (TS22, RNA in situ) PMID:14681479
- Prpf40a: (TS22, RNA in situ) PMID:14681479
- Prr15: (TS28, northern) PMID:12768423
- Prrx1: (TS22, RNA in situ) PMID:14681479
- Prrx2: (TS22, RNA in situ) PMID:14681479; (TS20, knock-in reporter) PMID:9729491; 2 more
- Prss8: (TS28, RT-PCR) PMID:20152175
- Psap: (TS22, RNA in situ) PMID:14681479
- Psat1: (TS22, RNA in situ) PMID:14681479
- Psmc3: (TS22, RNA in situ) PMID:14681479
- Ptbp1: (TS24, knock-in reporter) PMID:21423341
- Ptbp2: (TS22, RNA in situ) PMID:14681479
- Ptch1: (TS20, RNA in situ) PMID:29139542; (TS17, RNA in situ) PMID:14695375
- Ptdss1: (TS22, RNA in situ) PMID:14681479
- Ptgds (prostaglandin D2 synthase (brain)): (TS22, RNA in situ) PMID:14681479
- Ptges: (TS22, RNA in situ) PMID:14681479
- Ptgis: (TS22, RNA in situ) PMID:14681479
- Ptgs1: (TS22, RNA in situ) PMID:14681479
- Pthlh: (TS20, RNA in situ) PMID:8840192; (TS19, knock-in reporter) PMID:16355280; 1 more
- Ptprd: (TS22, RNA in situ) PMID:14681479
- Ptprm: (TS22, RNA in situ) PMID:14681479
- Ptpru: (TS22, RNA in situ) PMID:14681479
- Pts: (TS22, RNA in situ) PMID:14681479
- Pvalb: (TS22, RNA in situ) PMID:14681479; (TS23, immunohistochemistry) PMID:9735355; 1 more
- Pycr1 (pyrroline-5-carboxylate reductase 1): (TS22, RNA in situ) PMID:14681479
- Pycr2: (TS22, RNA in situ) PMID:14681479
- Rab15: (TS24, RNA in situ) PMID:21795538
- Rad54b: (TS22, RNA in situ) PMID:14681479
- Rara: (TS22, RNA in situ) PMID:14681479
- Rarb: (TS21, RNA in situ) PMID:10842077
- Rarg: (TS20, RNA in situ) PMID:2161730
- Rars1: (TS22, RNA in situ) PMID:14681479
- Rasd2: (TS27, RT-PCR) PMID:28729444
- Rasgrf1: (TS22, RNA in situ) PMID:14681479
- Rbm11: (TS22, RNA in situ) PMID:14681479
- Rbm24: (TS27, RT-PCR) PMID:28729444
- Rbm3: (TS21, RT-PCR) PMID:15031101
- Rbm4: (TS22, RNA in situ) PMID:14681479
- Rcan1: (TS22, RNA in situ) PMID:14681479
- Rdh10: (TS22, RT-PCR) PMID:18399539; (TS15, RT-PCR) PMID:18399539; 1 more
- Rdh13: (TS22, RNA in situ) PMID:14681479
- Rdh5 (retinol dehydrogenase 5): (TS16, RNA in situ) PMID:9539749; (TS18, RNA in situ) PMID:9539749
- Reln: (TS22, RNA in situ) PMID:14681479
- Rfx6: (TS19, RNA in situ) PMID:20059953
- Rfx7: (TS22, RNA in situ) PMID:14681479
- Rgs11: (TS23, RNA in situ) PMID:21267068
- Rian: (TS19, RNA in situ) PMID:21855964
- Ripor2: (TS23, RT-PCR) PMID:24958875; (TS26, knock-in reporter) PMID:30280293; 3 more
- Rnaset2a: (TS22, RNA in situ) PMID:14681479
- Rnaset2b: (TS22, RNA in situ) PMID:14681479
- Rnf11: (TS22, RNA in situ) PMID:14681479
- Rnf128 (ring finger protein 128): (TS22, RNA in situ) PMID:14681479
- Rnf14: (TS19, RNA in situ) PMID:20059953
- Rnf149: (TS22, RNA in situ) PMID:14681479
- Robo1 (roundabout guidance receptor 1): (TS14, RNA in situ) PMID:10433822; (TS13, RNA in situ) PMID:10433822
- Ror1: (TS28, RT-PCR) PMID:27162350; (TS27, RT-PCR) PMID:27162350; 1 more
- Ror2: (TS19, RNA in situ) PMID:19785987; (TS24, RNA in situ) PMID:14745966
- Rorb: (TS22, RNA in situ) PMID:14681479
- Rpn1: (TS22, RNA in situ) PMID:14681479
- Rpn2: (TS22, RNA in situ) PMID:14681479
- Rpp14: (TS22, RNA in situ) PMID:14681479
- Rpp25: (TS22, RNA in situ) PMID:14681479
- Rps10: (TS19, RNA in situ) PMID:20059953
- Rps4x (ribosomal protein S4, X-linked): (TS21, RT-PCR) PMID:15031101
- Rps6ka2: (TS22, RNA in situ) PMID:14681479
- Rrm1: (TS22, RNA in situ) PMID:14681479
- Rrm2: (TS22, RNA in situ) PMID:14681479
- Rrm2b: (TS22, RNA in situ) PMID:14681479
- Rsph1: (TS22, RNA in situ) PMID:14681479
- Rtn2: (TS22, RNA in situ) PMID:14681479
- Rubie: (TS28, RT-PCR) PMID:22253730; (TS23, RT-PCR) PMID:22253730
- Runx1: (TS22, RNA in situ) PMID:7647375
- Runx1t1 (RUNX1 translocation partner 1): (TS22, RNA in situ) PMID:14681479
- Runx2: (TS22, RNA in situ) PMID:14681479
- Runx3: (TS22, RNA in situ) PMID:14681479
- Ruvbl1: (TS19, RNA in situ) PMID:20059953
- Ruvbl2: (TS19, RNA in situ) PMID:20059953
- Rxrg: (TS22, RNA in situ) PMID:14681479
- Ryk: (TS22, RNA in situ) PMID:14681479
- S100a10: (TS22, RNA in situ) PMID:14681479
- S100b: (TS22, RNA in situ) PMID:14681479
- S1pr5: (TS19, RNA in situ) PMID:18924241
- Sall3: (TS20, RNA in situ) PMID:8798152; (TS23, RNA in situ) PMID:21267068
- Sat1: (TS22, RNA in situ) PMID:14681479
- Satb1: (TS22, RNA in situ) PMID:14681479; (TS19, RNA in situ) PMID:20059953
- Sbk1: (TS22, RNA in situ) PMID:14681479
- Scaf4: (TS22, RNA in situ) PMID:14681479
- Scd2: (TS22, RNA in situ) PMID:14681479
- Scg2: (TS22, RNA in situ) PMID:14681479
- Scn11a: (TS27, RT-PCR) PMID:28729444
- Sdha: (TS22, RNA in situ) PMID:14681479
- Sdhb (succinate dehydrogenase complex, subunit B, iron sulfur (Ip)): (TS22, RNA in situ) PMID:14681479
- Sdhc: (TS22, RNA in situ) PMID:14681479
- Sdhd: (TS22, RNA in situ) PMID:14681479
- Sec11c: (TS22, RNA in situ) PMID:14681479
- Selenom: (TS24, RNA in situ) PMID:21795538
- Sem1: (TS22, RNA in situ) PMID:14681479
- Sema3a: (TS22, RNA in situ) PMID:14681479
- Sema3c: (TS22, RNA in situ) PMID:14681479
- Sema4c: (TS27, RNA in situ) PMID:7656991
- Sema5a: (TS22, RNA in situ) PMID:14681479
- Sema7a: (TS22, RNA in situ) PMID:14681479
- Septin5: (TS22, RNA in situ) PMID:14681479
- Septin7: (TS22, RNA in situ) PMID:14681479
- Serpinb5: (TS23, RNA in situ) PMID:21267068
- Serpinf1 (serine (or cysteine) peptidase inhibitor, clade F, member 1): (TS22, RNA in situ) PMID:14681479
- Setd5: (TS22, RNA in situ) PMID:14681479
- Sfn: (TS22, RNA in situ) PMID:14681479
- Sfrp1: (TS22, RNA in situ) PMID:14681479
- Sfrp5: (TS22, RNA in situ) PMID:14681479
- Sgk3: (TS22, RNA in situ) PMID:14681479
- Sgms1: (TS22, RNA in situ) PMID:14681479
- Sh3bgr: (TS22, RNA in situ) PMID:14681479
- Shc4: (TS24, RNA in situ) PMID:22948967; (TS20, RNA in situ) PMID:22948967
- Shh: (TS22, immunohistochemistry) PMID:12167401; (TS17, RT-PCR) PMID:12167401; 4 more
- Shisa2: (TS20, RNA in situ) PMID:17481602
- Shroom1: (TS22, RNA in situ) PMID:14681479
- Siah1b: (TS22, RNA in situ) PMID:14681479
- Sidt2: (TS21, RT-PCR) PMID:15031101
- Sik1: (TS22, RNA in situ) PMID:14681479
- Sim1 (single-minded family bHLH transcription factor 1): (TS19, RNA in situ) PMID:20059953
- Sim2: (TS22, RNA in situ) PMID:14681479
- Six1 (sine oculis-related homeobox 1): (TS19, knock-in reporter) PMID:12834866; (TS20, RNA in situ) PMID:18219393
- Six2: (TS22, RNA in situ) PMID:14681479
- Skil: (TS19, RNA in situ) PMID:20059953
- Slc12a9: (TS22, RNA in situ) PMID:14681479
- Slc13a2: (TS22, RNA in situ) PMID:14681479
- Slc14a1: (TS22, RNA in situ) PMID:14681479
- Slc19a1: (TS22, RNA in situ) PMID:14681479
- Slc22a17: (TS22, RNA in situ) PMID:14681479
- Slc24a5: (TS23, RNA in situ) PMID:21267068
- Slc25a3 (solute carrier family 25 (mitochondrial carrier, phosphate carrier), member 3): (TS22, RNA in situ) PMID:14681479
- Slc26a2: (TS22, RNA in situ) PMID:14681479
- Slc26a4: (TS21, RT-PCR) PMID:31695761
- Slc26a7: (TS22, RNA in situ) PMID:14681479
- Slc27a1: (TS22, RNA in situ) PMID:14681479
- Slc27a3: (TS22, RNA in situ) PMID:14681479
- Slc35e1: (TS23, RNA in situ) PMID:21267068
- Slc36a2: (TS22, RNA in situ) PMID:14681479
- Slc38a10: (TS22, RNA in situ) PMID:14681479
- Slc38a7: (TS22, RNA in situ) PMID:14681479
- Slc39a3: (TS22, RNA in situ) PMID:14681479
- Slc44a2: (TS27, RT-PCR) PMID:21986210; (TS25, RT-PCR) PMID:21986210; 3 more
- Slc45a3: (TS22, RNA in situ) PMID:14681479
- Slc4a8 (solute carrier family 4 (anion exchanger), member 8): (TS22, RNA in situ) PMID:14681479
- Slc5a3: (TS22, RNA in situ) PMID:14681479
- Slc6a1: (TS22, RNA in situ) PMID:14681479
- Slc9a1: (TS22, RNA in situ) PMID:14681479
- Slc9a9: (TS22, RNA in situ) PMID:14681479
- Slco1a5 (solute carrier organic anion transporter family, member 1a5): (TS22, RNA in situ) PMID:14681479
- Slco4c1: (TS22, RNA in situ) PMID:14681479
- Slfn3: (TS22, RNA in situ) PMID:14681479
- Slit2: (TS22, RNA in situ) PMID:14681479
- Smad1: (TS22, RNA in situ) PMID:14681479
- Smad2: (TS19, RNA in situ) PMID:20059953
- Smad5: (TS22, RNA in situ) PMID:14681479; (TS20, RNA in situ) PMID:9076683; 1 more
- Smad6 (SMAD family member 6): (TS20, RNA in situ) PMID:11231077
- Smad7: (TS20, RNA in situ) PMID:11231077
- Smarca4: (TS22, RNA in situ) PMID:14681479
- Smarcb1: (TS19, RNA in situ) PMID:20059953
- Smarce1: (TS19, RNA in situ) PMID:20059953
- Smc1a: (TS22, RNA in situ) PMID:14681479
- Smc2: (TS22, RNA in situ) PMID:14681479
- Smc4: (TS22, RNA in situ) PMID:14681479
- Smim11: (TS22, RNA in situ) PMID:14681479
- Smpd1: (TS22, RNA in situ) PMID:14681479
- Smpd2: (TS22, RNA in situ) PMID:14681479
- Smpd3: (TS22, RNA in situ) PMID:14681479
- Smpx: (TS22, RNA in situ) PMID:14681479
- Snai1: (TS22, RNA in situ) PMID:14681479; (TS19, RNA in situ) PMID:20059953
- Snai2: (TS19, RNA in situ) PMID:20059953
- Snapc2: (TS19, RNA in situ) PMID:20059953
- Snhg8 (small nucleolar RNA host gene 8): (TS22, RNA in situ) PMID:14681479
- Snrpb: (TS19, RNA in situ) PMID:20059953
- Snw1 (SNW domain containing 1): (TS22, RNA in situ) PMID:14681479
- Soat1: (TS22, RNA in situ) PMID:14681479
- Sod1: (TS22, RNA in situ) PMID:14681479
- Sod2: (TS22, RNA in situ) PMID:14681479
- Son: (TS22, RNA in situ) PMID:14681479
- Sowahb: (TS19, RNA in situ) PMID:20059953
- Sox10: (TS22, knock-in reporter) PMID:23684581; (TS27, immunohistochemistry) PMID:23684581; 4 more
- Sox11: (TS21, RNA in situ) PMID:9632656; (TS22, RNA in situ) PMID:14681479
- Sox2: (TS14, RT-PCR) PMID:40774603; (TS22, immunohistochemistry) PMID:26826497; 17 more
- Sox5 (SRY (sex determining region Y)-box 5): (TS22, RNA in situ) PMID:14681479
- Sox9: (TS22, RNA in situ) PMID:14681479; (TS19, RNA in situ) PMID:9119111; 1 more
- Sp5: (TS19, RNA in situ) PMID:20059953
- Spag5: (TS22, RNA in situ) PMID:14681479
- Sparc: (TS23, RT-PCR) PMID:20856818; (TS21, RT-PCR) PMID:20856818; 2 more
- Sparcl1: (TS23, RT-PCR) PMID:20856818; (TS19, RT-PCR) PMID:20856818; 2 more
- Spast: (TS22, RNA in situ) PMID:14681479
- Spcs1: (TS22, RNA in situ) PMID:14681479
- Spdef: (TS22, RNA in situ) PMID:14681479
- Spi1: (TS22, RNA in situ) PMID:14681479
- Spint1: (TS28, RT-PCR) PMID:20152175
- Spint2: (TS28, RT-PCR) PMID:20152175
- Spr: (TS22, RNA in situ) PMID:14681479
- Spry4: (TS19, RNA in situ) PMID:10330503
- Sptbn5: (TS28, western) PMID:18796539
- Sptlc2: (TS22, RNA in situ) PMID:14681479
- Srebf1: (TS22, RNA in situ) PMID:14681479
- Srgap3: (TS22, RNA in situ) PMID:14681479
- Srm (spermidine synthase): (TS22, RNA in situ) PMID:14681479
- Srpk1 (serine/arginine-rich protein specific kinase 1): (TS22, RNA in situ) PMID:14681479
- Srrm4: (TS24, RT-PCR) PMID:23055939
- St14 (suppression of tumorigenicity 14 (colon carcinoma)): (TS28, RT-PCR) PMID:20152175; (TS23, RNA in situ) PMID:21267068
- St3gal1: (TS22, RNA in situ) PMID:14681479
- St6gal1: (TS22, RNA in situ) PMID:14681479
- St6galnac4 (ST6 (alpha-N-acetyl-neuraminyl-2,3-beta-galactosyl-1,3)-N-acetylgalactosaminide alpha-2,6-sialyltransferase 4): (TS22, RNA in situ) PMID:14681479
- St7l: (TS21, RT-PCR) PMID:15031101
- St8sia1: (TS22, RNA in situ) PMID:14681479
- Stk25: (TS22, RNA in situ) PMID:14681479
- Stk26 (serine/threonine kinase 26): (TS22, RNA in situ) PMID:14681479
- Stmn3: (TS22, RNA in situ) PMID:14681479
- Stmn4: (TS22, RNA in situ) PMID:14681479
- Strap: (TS19, RNA in situ) PMID:20059953
- Strc: (TS20, RT-PCR) PMID:20856818; (TS19, RT-PCR) PMID:20856818; 2 more
- Sub1: (TS19, RNA in situ) PMID:20059953
- Sucla2: (TS22, RNA in situ) PMID:14681479
- Suclg1: (TS22, RNA in situ) PMID:14681479
- Suclg2 (succinate-Coenzyme A ligase, GDP-forming, beta subunit): (TS22, RNA in situ) PMID:14681479
- Sufu: (TS20, RNA in situ) PMID:10920228
- Sulf1: (TS20, RNA in situ) PMID:25370455
- Sulf2: (TS20, RNA in situ) PMID:25370455
- Sult2b1: (TS22, RNA in situ) PMID:14681479
- Suox: (TS22, RNA in situ) PMID:14681479
- Sv2a: (TS22, RNA in situ) PMID:14681479
- Sv2b (synaptic vesicle glycoprotein 2b): (TS22, RNA in situ) PMID:14681479
- Sv2c (synaptic vesicle glycoprotein 2c): (TS22, RNA in situ) PMID:14681479
- Svop: (TS22, RNA in situ) PMID:14681479
- Syncrip: (TS22, RNA in situ) PMID:14681479
- Syne1: (TS22, RNA in situ) PMID:14681479
- Syne2: (TS22, RNA in situ) PMID:14681479
- Synj1: (TS22, RNA in situ) PMID:14681479
- Syt1: (TS22, RNA in situ) PMID:14681479
- Syt10: (TS22, RNA in situ) PMID:14681479
- Syt11: (TS22, RNA in situ) PMID:14681479
- Syt13: (TS22, RNA in situ) PMID:14681479
- Syt2: (TS22, RNA in situ) PMID:14681479
- Syt4: (TS22, RNA in situ) PMID:14681479
- Syt5: (TS22, RNA in situ) PMID:14681479
- Syt6: (TS22, RNA in situ) PMID:14681479
- Syt7 (synaptotagmin VII): (TS22, RNA in situ) PMID:14681479
- Tab2: (TS22, RNA in situ) PMID:14681479
- Tac1: (TS22, RNA in situ) PMID:14681479
- Tacr1: (TS22, RNA in situ) PMID:14681479
- Tacr3: (TS22, RNA in situ) PMID:14681479
- Tafa4: (TS23, RNA in situ) PMID:21267068
- Tango2: (TS21, RNA in situ) PMID:8268909
- Tars3: (TS22, RNA in situ) PMID:14681479
- Tbk1: (TS22, RNA in situ) PMID:14681479
- Tbr1: (TS22, RNA in situ) PMID:14681479
- Tbx10: (TS20, RNA in situ) PMID:12915323
- Tbx15: (TS19, RNA in situ) PMID:20059953
- Tbx18: (TS23, RNA in situ) PMID:21267068
- Tbx2: (TS20, RNA in situ) PMID:33795231; (TS19, RNA in situ) PMID:20059953; 1 more
- Tbx20: (TS19, RNA in situ) PMID:20059953
- Tbx3: (TS19, RNA in situ) PMID:20059953
- Tbx4: (TS19, RNA in situ) PMID:20059953
- Tcea2: (TS19, RNA in situ) PMID:20059953
- Tcf12: (TS22, RNA in situ) PMID:14681479
- Tcf4: (TS19, RNA in situ) PMID:20059953; (TS22, RNA in situ) PMID:14681479
- Tcf7: (TS22, RNA in situ) PMID:14681479; (TS19, RNA in situ) PMID:20059953
- Tcf7l1: (TS22, RNA in situ) PMID:14681479
- Tcf7l2: (TS22, RNA in situ) PMID:14681479
- Tchp: (TS24, RT-PCR) PMID:23055939
- Tecr: (TS22, RNA in situ) PMID:14681479
- Tecta: (TS20, RT-PCR) PMID:20856818; (TS23, RT-PCR) PMID:20856818; 2 more
- Tectb: (TS21, RT-PCR) PMID:20856818; (TS20, RT-PCR) PMID:20856818; 2 more
- Tenm1 (teneurin transmembrane protein 1): (TS22, RNA in situ) PMID:14681479
- Tenm2: (TS22, RNA in situ) PMID:14681479
- Tenm3: (TS22, RNA in situ) PMID:14681479
- Tesc: (TS19, RNA in situ) PMID:19345287
- Tesk2: (TS22, RNA in situ) PMID:14681479
- Tff1: (TS22, RNA in situ) PMID:14681479
- Tff3: (TS22, RNA in situ) PMID:14681479
- Tgfb2 (transforming growth factor, beta 2): (TS22, RNA in situ) PMID:1707784; (TS24, RNA in situ) PMID:1707784; 4 more
- Tgfb3 (transforming growth factor, beta 3): (TS21, immunohistochemistry) PMID:1955457
- Tgfbi: (TS23, RNA in situ) PMID:21267068
- Tgfbr1: (TS22, RNA in situ) PMID:14681479
- Tgm2: (TS22, RNA in situ) PMID:14681479
- Thra: (TS22, RNA in situ) PMID:14681479
- Thrsp (thyroid hormone responsive): (TS22, RNA in situ) PMID:14681479
- Tial1: (TS19, RNA in situ) PMID:20059953
- Tjp2: (TS28, RT-PCR) PMID:20602916; (TS27, RT-PCR) PMID:20602916; 1 more
- Tkt: (TS22, RNA in situ) PMID:14681479
- Tle1: (TS19, RNA in situ) PMID:20059953; (TS22, RNA in situ) PMID:14681479
- Tle2: (TS22, RNA in situ) PMID:14681479; (TS19, RNA in situ) PMID:20059953
- Tle3: (TS22, RNA in situ) PMID:14681479
- Tle5: (TS22, RNA in situ) PMID:14681479; (TS19, RNA in situ) PMID:20059953
- Tlx3: (TS19, RNA in situ) PMID:20059953
- Tm7sf3: (TS22, RNA in situ) PMID:14681479
- Tmc2: (TS27, RT-PCR) PMID:22105175
- Tmeff1: (TS22, RNA in situ) PMID:14681479
- Tmem131l: (TS22, RNA in situ) PMID:14681479
- Tmem14c: (TS23, RNA in situ) PMID:21267068
- Tmem176b: (TS22, RNA in situ) PMID:14681479
- Tmem233: (TS24, RT-PCR) PMID:23055939
- Tmem50b: (TS22, RNA in situ) PMID:14681479
- Tmod1: (TS20, knock-in reporter) PMID:14657235; (TS21, knock-in reporter) PMID:14657235
- Tmod3: (TS22, RNA in situ) PMID:14681479
- Tmpo: (TS22, RNA in situ) PMID:14681479
- Tmprss2 (transmembrane protease, serine 2): (TS28, RT-PCR) PMID:20152175
- Tmsb10: (TS20, RNA in situ) PMID:8925915
- Tnc (tenascin C): (TS21, RT-PCR) PMID:15031101; (TS21, northern) PMID:15031101
- Tnni3: (TS22, RNA in situ) PMID:14681479
- Tnrc6a: (TS22, RNA in situ) PMID:14681479
- Tomm70a: (TS22, RNA in situ) PMID:14681479
- Top2a: (TS22, RNA in situ) PMID:14681479
- Tox: (TS23, RNA in situ) PMID:21267068; (TS19, RNA in situ) PMID:20059953
- Tpi1: (TS22, RNA in situ) PMID:14681479
- Traf4: (TS22, RNA in situ) PMID:14681479
- Trappc10: (TS22, RNA in situ) PMID:14681479
- Trhr: (TS22, RNA in situ) PMID:14681479
- Triap1: (TS24, RT-PCR) PMID:23055939
- Trim25: (TS22, RNA in situ) PMID:14681479
- Trim9: (TS22, RNA in situ) PMID:14681479
- Trit1: (TS22, RNA in situ) PMID:14681479
- Trp53bp2: (TS22, RNA in situ) PMID:14681479
- Trp53inp1: (TS22, RNA in situ) PMID:14681479
- Trpm2: (TS22, RNA in situ) PMID:14681479
- Tsc22d1 (TSC22 domain family, member 1): (TS22, RNA in situ) PMID:14681479
- Tspan5: (TS21, RNA in situ) PMID:11472858
- Ttc3: (TS22, RNA in situ) PMID:14681479
- Ttyh1: (TS22, RNA in situ) PMID:14681479
- Tubb3: (TS24, immunohistochemistry) PMID:39655644
- Tubb4a: (TS22, RNA in situ) PMID:14681479
- Twf1: (TS22, RNA in situ) PMID:14681479
- Twf2: (TS22, RNA in situ) PMID:14681479
- Twsg1: (TS14, knock-in reporter) PMID:15843411
- Txnip: (TS22, RNA in situ) PMID:14681479
- Tyms: (TS22, RNA in situ) PMID:14681479
- Tyrp1: (TS22, RNA in situ) PMID:14681479
- Ubc (ubiquitin C): (TS21, RNA in situ) PMID:31311957
- Ube2g2: (TS22, RNA in situ) PMID:14681479
- Ube2k: (TS22, RNA in situ) PMID:14681479
- Ube3b: (TS22, RNA in situ) PMID:14681479
- Ube3c (ubiquitin protein ligase E3C): (TS22, RNA in situ) PMID:14681479
- Ube4b: (TS22, RNA in situ) PMID:14681479
- Uchl1: (TS22, RNA in situ) PMID:14681479
- Uck2: (TS22, RNA in situ) PMID:14681479
- Ugdh (UDP-glucose dehydrogenase): (TS22, RNA in situ) PMID:14681479
- Ugt2b34: (TS22, RNA in situ) PMID:14681479
- Ulk2: (TS22, RNA in situ) PMID:14681479
- Unc119b: (TS24, RT-PCR) PMID:23055939
- Unc5b: (TS15, RNA in situ) PMID:12351186
- Unc5d (unc-5 netrin receptor D): (TS19, RNA in situ) PMID:12351186
- Uncx: (TS22, RNA in situ) PMID:14681479
- Uox: (TS22, RNA in situ) PMID:14681479
- Uqcrc1: (TS22, RNA in situ) PMID:14681479
- Uqcrh: (TS23, RNA in situ) PMID:21267068; (TS22, RNA in situ) PMID:14681479
- Urod: (TS22, RNA in situ) PMID:14681479
- Usf2: (TS21, RT-PCR) PMID:15031101
- Ush2a: (TS28, RT-PCR) PMID:16301217; (TS28, immunohistochemistry) PMID:16301217
- Usp16: (TS22, RNA in situ) PMID:14681479
- Utp6: (TS19, RNA in situ) PMID:24711647
- Vamp2: (TS22, RNA in situ) PMID:14681479
- Vangl2: (TS24, immunohistochemistry) PMID:16962386
- Vdac2: (TS22, RNA in situ) PMID:14681479
- Vdr (vitamin D (1,25-dihydroxyvitamin D3) receptor): (TS22, RNA in situ) PMID:14681479
- Vim: (TS22, RNA in situ) PMID:14681479
- Vldlr: (TS22, RNA in situ) PMID:14681479
- Vps26b: (TS20, RNA in situ) PMID:16190980
- Wars2: (TS22, RNA in situ) PMID:14681479
- Wdr1: (TS27, RT-PCR) PMID:12651873; (TS26, RT-PCR) PMID:12651873
- Wdr83: (TS20, immunohistochemistry) PMID:37509073
- Wif1: (TS22, RNA in situ) PMID:14681479; (TS19, RNA in situ) PMID:19185060
- Wls (wntless WNT ligand secretion mediator): (TS22, RNA in situ) PMID:20549736; (TS21, RNA in situ) PMID:20549736; 2 more
- Wnk1: (TS22, RNA in situ) PMID:14681479
- Wnt11: (TS19, RNA in situ) PMID:18364260
- Wnt16: (TS19, RNA in situ) PMID:18364260
- Wnt2: (TS19, RNA in situ) PMID:18364260
- Wnt2b: (TS19, RNA in situ) PMID:18364260; (TS19, RNA in situ) PMID:11507767; 1 more
- Wnt3: (TS22, RNA in situ) PMID:14681479; (TS19, RNA in situ) PMID:18364260
- Wnt3a (WNT family member 3A): (TS19, RNA in situ) PMID:18364260
- Wnt4: (TS22, RNA in situ) PMID:14681479; (TS19, RNA in situ) PMID:18364260
- Wnt5a: (TS22, RNA in situ) PMID:14681479
- Wnt5b (WNT family member 5B): (TS19, RNA in situ) PMID:18364260
- Wnt6: (TS22, RNA in situ) PMID:14681479; (TS19, RNA in situ) PMID:18364260
- Wnt7a: (TS22, RNA in situ) PMID:14681479; (TS27, RNA in situ) PMID:12702652; 1 more
- Wnt7b: (TS23, RNA in situ) PMID:21267068; (TS19, RNA in situ) PMID:18364260; 1 more
- Wnt8a: (TS15, RNA in situ) PMID:19185060; (TS19, RNA in situ) PMID:18364260; 2 more
- Wnt9a: (TS22, RNA in situ) PMID:14681479; (TS19, RNA in situ) PMID:18364260
- Wscd1: (TS23, RNA in situ) PMID:21267068
- Wt1: (TS22, RNA in situ) PMID:14681479
- Wtip: (TS19, RNA in situ) PMID:19785987
- Xirp2: (TS27, RT-PCR) PMID:25653358
- Xpo1 (exportin 1): (TS22, RNA in situ) PMID:14681479
- Yars1: (TS22, RNA in situ) PMID:14681479
- Ybx3: (TS19, RNA in situ) PMID:20059953
- Ywhae (tyrosine 3-monooxygenase/tryptophan 5-monooxygenase activation protein, epsilon polypeptide): (TS22, RNA in situ) PMID:14681479
- Ywhag: (TS22, RNA in situ) PMID:14681479
- Ywhah: (TS22, RNA in situ) PMID:14681479
- Zbtb11: (TS21, RT-PCR) PMID:15031101
- Zbtb16: (TS22, RNA in situ) PMID:14681479
- Zbtb18: (TS22, RNA in situ) PMID:14681479
- Zbtb20: (TS22, RNA in situ) PMID:14681479
- Zeb2: (TS22, RNA in situ) PMID:14681479
- Zfand5: (TS22, RNA in situ) PMID:14681479
- Zfp142: (TS21, RT-PCR) PMID:15031101; (TS23, RNA in situ) PMID:15031101
- Zfp219 (zinc finger protein 219): (TS23, RNA in situ) PMID:21267068; (TS19, RNA in situ) PMID:20059953
- Zfp326: (TS19, RNA in situ) PMID:20059953
- Zfp423: (TS22, RNA in situ) PMID:14681479
- Zfp462: (TS19, RNA in situ) PMID:17207666; (TS23, RNA in situ) PMID:21267068
- Zfp503: (TS22, RNA in situ) PMID:14681479
- Zfp516: (TS22, RNA in situ) PMID:14681479
- Zfp664: (TS23, RNA in situ) PMID:21267068
- Zfp704: (TS19, knock-in reporter) PMID:17693064; (TS19, RNA in situ) PMID:17693064
- Zfp788 (zinc finger protein 788): (TS22, RNA in situ) PMID:14681479
- Zfp819: (TS19, RNA in situ) PMID:20059953
- Zfp866: (TS19, RNA in situ) PMID:20059953
- Zhx3: (TS22, RNA in situ) PMID:14681479
- Zscan26: (TS23, RNA in situ) PMID:21267068
- Zswim5: (TS19, RT-PCR) PMID:36476755; (TS26, RT-PCR) PMID:36476755; 2 more
